GO term: deSUMOylase activity
Species: Rattus norvegicus
Database: Gene Ontology annotations
Description: An thiol-dependent isopeptidase activity that cleaves SUMO from a target protein to which it is conjugated.
Identifier: GO:0016929
Synonyms: SUMO-specific isopeptidase activity; SUMO-specific protease activity
Parent terms: is a cysteine-type peptidase activity; is a ubiquitin-like protein peptidase activity
Aspect: molecular function
Evidence codes: IBA biological aspect of ancestor; IEA electronic annotation; ISO sequence orthology; ISS sequence or structural similarity

Genes annotated directly (6):
- Senp3 (SUMO specific peptidase 3): enables, ISO
- Hint1 (histidine triad nucleotide binding protein 1): enables, ISS; ISO
- Uspl1 (ubiquitin specific peptidase like 1): enables, ISO
- Senp1 (SUMO specific peptidase 1): enables, IEA; ISO
- Senp2 (SUMO specific peptidase 2): enables, ISS; IBA; ISO
- Desi1 (desumoylating isopeptidase 1): enables, ISO

Genes annotated directly: enables, IBA (5):
- Senp5 (SUMO specific peptidase 5)
- LOC120102398 (sentrin-specific protease 2-like)
- Senp5l1 (SUMO specific peptidase 5 like 1)
- LOC120102396 (sentrin-specific protease 2-like)
- Senp18 (Sumo1/sentrin/SMT3 specific peptidase 18)
